combined oxidative phosphorylation deficiency 7
Drosophila melanogaster, Alliance of Genome Resources disease annotations

A combined oxidative phosphorylation deficiency that has material basis in homozygous or compound heterozygous mutation in C12orf65 on chromosome 12q24.31.

Identifier: DOID:0111487
Synonyms: COMBINED OXIDATIVE PHOSPHORYLATION DEFECT TYPE 7; COXPD7; severe C12ORF65-related combined oxidative phosphorylation defect; severe C12ORF65-related COXPD
Parent terms: is a autosomal recessive disease; is a combined oxidative phosphorylation deficiency; is a mitochondrial encephalomyopathy
Evidence codes: IEA electronic annotation

Associated genes (1):
- CG30100 (uncharacterized protein): implicated via orthology, IEA based on MTRFR (Hsa)
